Gene set: renal medulla cell line
Species: Homo sapiens
Database: Harmonizome dataset TISSUES Text-mining Tissue Protein Expression Evidence Scores
Set type: tissue
Association: protein-tissue associations from automated text-mining of biomedical literature
Measurement: association by text-mining

Genes (126):
AQP2, TSC22D2, TSC22D4, DNAH8, NPPA, AVP, STXBP2, ATP11A, NAPA, AKR1B1, EDN1, TSC22D1, SLC14A2, AQP3, PKD2, OSTF1, NSF, PKHD1, STX7, NPHP3, PURB, AQP4, GRK4, CLCA4, NUP88,
KIF3B, CLCA2, GRIN3B, MPDZ, SLC4A11, NPTXR, ATF2, MAPK9, ATP1B1, LDLRAD4, SLC12A1, NFAT5, GPC4, SCNN1A, CLCA1, BMP7, NEK8, AVPR2, FCGRT, PLS3, NPHP1, CALM2, CALM3, CALM1, INVS,
ABCC5, SLC4A1, ATP12A, ATP4A, SLC9A5, CNTN1, RHBG, SHB, SORD, SNAP25, COA8, CA2, KCNA6, GNA15, GNA11, PKD1, ADRA2B, TSC22D3, STX1A, MC5R, NDUFB9, VAMP3, RNPEP, CYS1, IMPA1,
NFATC3, WNK4, MET, GPC1, VAPA, PDE5A, WNK1, EDNRA, VAMP2, STX4, MC3R, AKR1A1, HSD11B2, CFLAR, TALDO1, GUCY2C, CIB1, NPR1, SLC3A2, SLC16A7, AKAP13, ATP6AP2, ADCY6, MC2R, SCNN1G,
CTSH, TBK1, MYL12A, ANXA4, MYH9, ADRA2A, KNG1, ARHGEF12, RACK1, BTC, BMPR1A, P2RY2, EDNRB, EGR1, GPC3, MAP2K1, NLE1, ABCG1, TRPC3, ILK, TRPC6, AREG, PSMC6, LGALS4, CXCR2,
GRB2
